# Fc-gamma receptor signaling pathway involved in phagocytosis (GO:0038096)

Organism: Homo sapiens
Source: miEAA, GO Annotations indirect mature

microRNAs (490):
hsa-let-7a-2-3p hsa-let-7a-5p hsa-let-7b-5p hsa-let-7c-5p hsa-let-7d-5p hsa-let-7e-5p hsa-let-7f-5p hsa-let-7g-3p hsa-let-7g-5p hsa-let-7i-5p hsa-miR-1-3p hsa-miR-106a-5p hsa-miR-106b-5p hsa-miR-107 hsa-miR-10a-5p hsa-miR-10b-3p hsa-miR-1180-5p hsa-miR-1207-5p hsa-miR-1208 hsa-miR-122-5p hsa-miR-1226-3p hsa-miR-1226-5p hsa-miR-1233-5p hsa-miR-1234-3p hsa-miR-1250-3p
hsa-miR-125a-3p hsa-miR-125a-5p hsa-miR-125b-2-3p hsa-miR-125b-5p hsa-miR-1266-5p hsa-miR-1273h-5p hsa-miR-1277-5p hsa-miR-128-3p hsa-miR-1288-5p hsa-miR-129-5p hsa-miR-1304-3p hsa-miR-1305 hsa-miR-130a-5p hsa-miR-130b-5p hsa-miR-1343-3p hsa-miR-135a-5p hsa-miR-138-2-3p hsa-miR-138-5p hsa-miR-142-3p hsa-miR-143-3p hsa-miR-143-5p hsa-miR-145-5p hsa-miR-1468-5p hsa-miR-146a-5p hsa-miR-148a-3p
hsa-miR-148a-5p hsa-miR-148b-3p hsa-miR-149-3p hsa-miR-149-5p hsa-miR-152-3p hsa-miR-1537-5p hsa-miR-155-5p hsa-miR-15a-3p hsa-miR-15a-5p hsa-miR-15b-5p hsa-miR-16-5p hsa-miR-17-3p hsa-miR-17-5p hsa-miR-181a-5p hsa-miR-181b-5p hsa-miR-181c-5p hsa-miR-181d-5p hsa-miR-1825 hsa-miR-185-3p hsa-miR-186-5p hsa-miR-187-5p hsa-miR-18a-3p hsa-miR-18a-5p hsa-miR-1908-5p hsa-miR-1909-3p
hsa-miR-190a-3p hsa-miR-1913 hsa-miR-192-3p hsa-miR-193a-3p hsa-miR-193b-3p hsa-miR-195-5p hsa-miR-196a-3p hsa-miR-1976 hsa-miR-199a-5p hsa-miR-199b-5p hsa-miR-203a-3p hsa-miR-204-5p hsa-miR-205-5p hsa-miR-20a-5p hsa-miR-20b-5p hsa-miR-21-5p hsa-miR-211-5p hsa-miR-2115-5p hsa-miR-2117 hsa-miR-214-3p hsa-miR-214-5p hsa-miR-216a-5p hsa-miR-218-5p hsa-miR-221-3p hsa-miR-221-5p
hsa-miR-222-3p hsa-miR-224-5p hsa-miR-23a-3p hsa-miR-23a-5p hsa-miR-23b-3p hsa-miR-23b-5p hsa-miR-23c hsa-miR-24-3p hsa-miR-2467-3p hsa-miR-26a-1-3p hsa-miR-26a-5p hsa-miR-26b-5p hsa-miR-27a-5p hsa-miR-28-3p hsa-miR-2861 hsa-miR-29a-3p hsa-miR-3074-5p hsa-miR-30a-3p hsa-miR-30a-5p hsa-miR-30b-3p hsa-miR-30c-1-3p hsa-miR-30c-2-3p hsa-miR-30c-5p hsa-miR-30d-3p hsa-miR-30e-3p
hsa-miR-31-5p hsa-miR-3122 hsa-miR-3127-5p hsa-miR-3130-3p hsa-miR-3133 hsa-miR-3135b hsa-miR-3148 hsa-miR-3173-3p hsa-miR-3173-5p hsa-miR-3178 hsa-miR-3180-5p hsa-miR-3182 hsa-miR-3183 hsa-miR-3184-5p hsa-miR-3192-5p hsa-miR-3194-3p hsa-miR-3199 hsa-miR-32-3p hsa-miR-320a-3p hsa-miR-324-3p hsa-miR-331-3p hsa-miR-33a-5p hsa-miR-33b-5p hsa-miR-342-3p hsa-miR-346
hsa-miR-34a-5p hsa-miR-34b-3p hsa-miR-34c-3p hsa-miR-34c-5p hsa-miR-3616-3p hsa-miR-3616-5p hsa-miR-3619-5p hsa-miR-3621 hsa-miR-3622b-5p hsa-miR-3652 hsa-miR-365a-5p hsa-miR-365b-5p hsa-miR-3664-3p hsa-miR-3670 hsa-miR-3678-3p hsa-miR-3689a-3p hsa-miR-3689b-3p hsa-miR-3689c hsa-miR-369-3p hsa-miR-3714 hsa-miR-374a-5p hsa-miR-374b-5p hsa-miR-377-3p hsa-miR-378g hsa-miR-379-5p
hsa-miR-383-3p hsa-miR-3912-5p hsa-miR-3913-5p hsa-miR-3918 hsa-miR-3924 hsa-miR-3925-3p hsa-miR-3929 hsa-miR-3960 hsa-miR-3973 hsa-miR-3974 hsa-miR-410-3p hsa-miR-423-5p hsa-miR-424-5p hsa-miR-425-3p hsa-miR-4251 hsa-miR-4252 hsa-miR-4263 hsa-miR-4268 hsa-miR-4271 hsa-miR-4278 hsa-miR-4279 hsa-miR-4284 hsa-miR-4287 hsa-miR-4290 hsa-miR-4292
hsa-miR-4300 hsa-miR-431-5p hsa-miR-4315 hsa-miR-4330 hsa-miR-4418 hsa-miR-4428 hsa-miR-4430 hsa-miR-4432 hsa-miR-4433a-3p hsa-miR-4434 hsa-miR-4435 hsa-miR-4436a hsa-miR-4436b-5p hsa-miR-4448 hsa-miR-4457 hsa-miR-4458 hsa-miR-4478 hsa-miR-4482-3p hsa-miR-4486 hsa-miR-4492 hsa-miR-4493 hsa-miR-4498 hsa-miR-449a hsa-miR-449b-5p hsa-miR-4500
hsa-miR-4505 hsa-miR-4508 hsa-miR-450a-1-3p hsa-miR-4511 hsa-miR-4512 hsa-miR-4516 hsa-miR-4518 hsa-miR-4524b-3p hsa-miR-4528 hsa-miR-4529-5p hsa-miR-4539 hsa-miR-455-3p hsa-miR-455-5p hsa-miR-4634 hsa-miR-4639-3p hsa-miR-4643 hsa-miR-4645-5p hsa-miR-4651 hsa-miR-4659a-3p hsa-miR-4659b-3p hsa-miR-466 hsa-miR-4665-3p hsa-miR-4667-3p hsa-miR-4668-5p hsa-miR-4670-3p
hsa-miR-4673 hsa-miR-4680-5p hsa-miR-4683 hsa-miR-4685-3p hsa-miR-4685-5p hsa-miR-4687-3p hsa-miR-4695-5p hsa-miR-4699-5p hsa-miR-4707-5p hsa-miR-4716-3p hsa-miR-4717-3p hsa-miR-4718 hsa-miR-4720-5p hsa-miR-4721 hsa-miR-4722-3p hsa-miR-4723-3p hsa-miR-4723-5p hsa-miR-4724-3p hsa-miR-4725-3p hsa-miR-4728-5p hsa-miR-4731-3p hsa-miR-4733-3p hsa-miR-4740-3p hsa-miR-4744 hsa-miR-4753-3p
hsa-miR-4753-5p hsa-miR-4763-3p hsa-miR-4766-5p hsa-miR-4768-3p hsa-miR-4776-3p hsa-miR-4778-3p hsa-miR-4779 hsa-miR-4781-5p hsa-miR-4789-3p hsa-miR-4793-3p hsa-miR-4796-5p hsa-miR-4799-3p hsa-miR-4801 hsa-miR-4802-3p hsa-miR-484 hsa-miR-486-3p hsa-miR-497-5p hsa-miR-498-5p hsa-miR-4999-5p hsa-miR-499a-5p hsa-miR-5000-3p hsa-miR-5001-5p hsa-miR-5008-5p hsa-miR-500a-3p hsa-miR-5011-5p
hsa-miR-504-3p hsa-miR-508-5p hsa-miR-5088-3p hsa-miR-5089-3p hsa-miR-509-3-5p hsa-miR-509-5p hsa-miR-513b-5p hsa-miR-515-5p hsa-miR-5189-3p hsa-miR-5190 hsa-miR-519a-3p hsa-miR-519b-3p hsa-miR-519c-3p hsa-miR-519d-3p hsa-miR-519e-5p hsa-miR-520a-5p hsa-miR-520d-5p hsa-miR-520g-3p hsa-miR-520h hsa-miR-524-3p hsa-miR-524-5p hsa-miR-525-3p hsa-miR-525-5p hsa-miR-526b-3p hsa-miR-532-5p
hsa-miR-539-5p hsa-miR-543 hsa-miR-548ac hsa-miR-548ae-3p hsa-miR-548ah-3p hsa-miR-548aj-3p hsa-miR-548am-3p hsa-miR-548aq-3p hsa-miR-548b-3p hsa-miR-548bb-3p hsa-miR-548c-3p hsa-miR-548d-3p hsa-miR-548h-3p hsa-miR-548j-3p hsa-miR-548v hsa-miR-548x-3p hsa-miR-548z hsa-miR-5580-3p hsa-miR-5587-3p hsa-miR-5588-5p hsa-miR-5591-5p hsa-miR-561-5p hsa-miR-564 hsa-miR-5692b hsa-miR-5692c
hsa-miR-5693 hsa-miR-5698 hsa-miR-5703 hsa-miR-573 hsa-miR-5787 hsa-miR-583 hsa-miR-584-5p hsa-miR-605-3p hsa-miR-6078 hsa-miR-6079 hsa-miR-608 hsa-miR-6081 hsa-miR-6084 hsa-miR-6089 hsa-miR-6090 hsa-miR-6124 hsa-miR-615-3p hsa-miR-6165 hsa-miR-624-3p hsa-miR-625-5p hsa-miR-628-5p hsa-miR-642a-3p hsa-miR-642b-3p hsa-miR-647 hsa-miR-6499-3p
hsa-miR-6499-5p hsa-miR-6511a-3p hsa-miR-6511b-3p hsa-miR-6513-5p hsa-miR-654-3p hsa-miR-663a hsa-miR-671-5p hsa-miR-6722-3p hsa-miR-6726-5p hsa-miR-6727-3p hsa-miR-6731-5p hsa-miR-6732-5p hsa-miR-6733-3p hsa-miR-6741-3p hsa-miR-6742-3p hsa-miR-6743-3p hsa-miR-6747-3p hsa-miR-6748-3p hsa-miR-6752-3p hsa-miR-6756-5p hsa-miR-6760-3p hsa-miR-6763-3p hsa-miR-6766-5p hsa-miR-6769b-3p hsa-miR-6770-5p
hsa-miR-6771-5p hsa-miR-6772-3p hsa-miR-6778-3p hsa-miR-6778-5p hsa-miR-6779-3p hsa-miR-6779-5p hsa-miR-6780a-5p hsa-miR-6780b-5p hsa-miR-6783-3p hsa-miR-6783-5p hsa-miR-6784-5p hsa-miR-6785-3p hsa-miR-6785-5p hsa-miR-6787-5p hsa-miR-6788-5p hsa-miR-6789-3p hsa-miR-6791-5p hsa-miR-6794-3p hsa-miR-6794-5p hsa-miR-6798-5p hsa-miR-6799-3p hsa-miR-6799-5p hsa-miR-6802-5p hsa-miR-6804-3p hsa-miR-6805-5p
hsa-miR-6806-5p hsa-miR-6808-5p hsa-miR-6809-3p hsa-miR-6815-5p hsa-miR-6825-5p hsa-miR-6827-5p hsa-miR-6828-5p hsa-miR-6832-3p hsa-miR-6837-5p hsa-miR-6838-5p hsa-miR-6840-5p hsa-miR-6842-3p hsa-miR-6845-3p hsa-miR-6846-3p hsa-miR-6852-5p hsa-miR-6856-3p hsa-miR-6865-3p hsa-miR-6865-5p hsa-miR-6870-5p hsa-miR-6875-3p hsa-miR-6878-5p hsa-miR-6883-5p hsa-miR-6886-3p hsa-miR-6888-5p hsa-miR-6891-5p
hsa-miR-6892-3p hsa-miR-6893-5p hsa-miR-7-5p hsa-miR-7106-5p hsa-miR-7107-5p hsa-miR-7110-3p hsa-miR-7111-5p hsa-miR-7112-5p hsa-miR-7113-5p hsa-miR-7114-3p hsa-miR-7152-5p hsa-miR-7160-5p hsa-miR-744-5p hsa-miR-760 hsa-miR-761 hsa-miR-762 hsa-miR-765 hsa-miR-766-3p hsa-miR-7706 hsa-miR-7854-3p hsa-miR-7977 hsa-miR-8052 hsa-miR-8072 hsa-miR-8073 hsa-miR-8085
hsa-miR-873-5p hsa-miR-877-3p hsa-miR-887-3p hsa-miR-887-5p hsa-miR-891a-3p hsa-miR-892c-5p hsa-miR-920 hsa-miR-93-3p hsa-miR-93-5p hsa-miR-938 hsa-miR-939-3p hsa-miR-940 hsa-miR-96-5p hsa-miR-98-5p hsa-miR-99b-3p
